# L-tyrosine binding

Organism: Xenopus tropicalis
Source: Gene Ontology annotations
Aspect: molecular function
Evidence codes: IBA biological aspect of ancestor; IEA electronic annotation

Binding to L-tyrosine, 2-amino-3-(4-hydroxyphenyl)propanoic acid.

Genes annotated directly (3):
- gpr143 (G protein-coupled receptor 143): enables, IEA; IBA
- LOC100144286: enables, IBA
- gpr143l (G protein-coupled receptor 143 like): enables, IEA; IBA

Identifier: GO:0072545
Synonyms: L-Tyr binding
Parent terms: is a amino acid binding; is a carboxylic acid binding; is a cation binding
